Organism: Homo sapiens
Source: miEAA, NPInter mature

microRNAs (17):
hsa-miR-129-1-3p hsa-miR-129-2-3p hsa-miR-1291 hsa-miR-193a-3p hsa-miR-193b-3p hsa-miR-197-3p hsa-miR-221-3p hsa-miR-29a-3p hsa-miR-302b-3p hsa-miR-302d-3p hsa-miR-3179 hsa-miR-328-3p hsa-miR-518a-3p hsa-miR-527 hsa-miR-532-3p hsa-miR-656-3p hsa-miR-671-3p

microRNA set: UNC13B
